# regulation of erythrocyte differentiation

Organism: Bos taurus
Source: Gene Ontology annotations
Aspect: biological process
Evidence codes: IBA biological aspect of ancestor; IEA electronic annotation; ISS sequence or structural similarity

Any process that modulates the frequency, rate or extent of erythrocyte differentiation.

Genes annotated directly (2):
- P4HTM (prolyl 4-hydroxylase, transmembrane): involved in, IBA
- HSPA9 (heat shock protein family A (Hsp70) member 9): involved in, ISS; IEA

Further genes annotated to more specific terms (19):
ABCB10, ACVR1B, ANKRD54, ETS1, GATA1, GLUL, HMGB2, INHBA, ISG15, KDM1A, LDB1, MED1, NCKAP1L, RHEX, STAT3, STAT5A, STAT5B, TAL1, ZFP36

Identifier: GO:0045646
Synonyms: regulation of RBC differentiation; regulation of red blood cell differentiation
Parent terms: is a regulation of myeloid cell differentiation
Regulates: regulates erythrocyte differentiation
Child terms with annotated genes: regulation of definitive erythrocyte differentiation (1); regulation of primitive erythrocyte differentiation (1); negative regulation of erythrocyte differentiation (5); positive regulation of erythrocyte differentiation (16)
